# PA(16:0/16:0)

Organism: Homo sapiens
Source: Harmonizome dataset HMDB Metabolites of Enzymes
Set type: metabolite
Association: protein-metabolite associations by manual literature curation
Measurement: association by literature curation

Genes (60):
- PLPP5 (phospholipid phosphatase 5)
- ATP8B3 (ATPase phospholipid transporting 8B3)
- PLPP6 (phospholipid phosphatase 6)
- CDS2 (CDP-diacylglycerol synthase 2)
- PLPP3 (phospholipid phosphatase 3)
- OSBPL2 (oxysterol binding protein like 2)
- LIPH (lipase H)
- AGPAT5 (1-acylglycerol-3-phosphate O-acyltransferase 5)
- ATP8B2 (ATPase phospholipid transporting 8B2)
- ATP11C (ATPase phospholipid transporting 11C (ATP11C blood group))
- DGKZ (diacylglycerol kinase zeta)
- AGPAT4 (1-acylglycerol-3-phosphate O-acyltransferase 4)
- ATP11B (ATPase phospholipid transporting 11B (putative))
- ATP8B1 (ATPase phospholipid transporting 8B1)
- AGPAT1 (1-acylglycerol-3-phosphate O-acyltransferase 1)
- PLPPR4 (phospholipid phosphatase related 4)
- PLPP4 (phospholipid phosphatase 4)
- PLPPR5 (phospholipid phosphatase related 5)
- MOGAT2 (monoacylglycerol O-acyltransferase 2)
- AGPAT2 (1-acylglycerol-3-phosphate O-acyltransferase 2)
- DGKH (diacylglycerol kinase eta)
- DDHD2 (DDHD domain containing 2)
- PLD2 (phospholipase D2)
- PLPP2 (phospholipid phosphatase 2)
- ATP10B (ATPase phospholipid transporting 10B (putative))
- CDS1 (CDP-diacylglycerol synthase 1)
- DGKG (diacylglycerol kinase gamma)
- DGKA (diacylglycerol kinase alpha)
- LCLAT1 (lysocardiolipin acyltransferase 1)
- ATP9A (ATPase phospholipid transporting 9A)
- NAPEPLD (N-acyl phosphatidylethanolamine phospholipase D)
- LIPI (lipase I)
- AGPAT3 (1-acylglycerol-3-phosphate O-acyltransferase 3)
- AGAP1 (ArfGAP with GTPase domain, ankyrin repeat and PH domain 1)
- PLTP (phospholipid transfer protein)
- ATP10D (ATPase phospholipid transporting 10D (putative))
- ACAP2 (ArfGAP with coiled-coil, ankyrin repeat and PH domains 2)
- ATP8A1 (ATPase phospholipid transporting 8A1)
- DGKI (diacylglycerol kinase iota)
- PDE4D (phosphodiesterase 4D)
- DGKE (diacylglycerol kinase epsilon)
- PLPP1 (phospholipid phosphatase 1)
- AGK (acylglycerol kinase)
- DGKB (diacylglycerol kinase beta)
- ATP11A (ATPase phospholipid transporting 11A)
- GPLD1 (glycosylphosphatidylinositol specific phospholipase D1)
- ATP8A2 (ATPase phospholipid transporting 8A2)
- PLCD3 (phospholipase C delta 3)
- GPAT4 (glycerol-3-phosphate acyltransferase 4)
- RAB11FIP2 (RAB11 family interacting protein 2)
- ATP10A (ATPase phospholipid transporting 10A (putative))
- DDHD1 (DDHD domain containing 1)
- PLPP7 (phospholipid phosphatase 7 (inactive))
- DGKQ (diacylglycerol kinase theta)
- DGKK (diacylglycerol kinase kappa)
- DGKD (diacylglycerol kinase delta)
- OSBPL1A (oxysterol binding protein like 1A)
- ACAP1 (ArfGAP with coiled-coil, ankyrin repeat and PH domains 1)
- AGAP2 (ArfGAP with GTPase domain, ankyrin repeat and PH domain 2)
- ATP8B4 (ATPase phospholipid transporting 8B4 (putative))

Link: http://www.hmdb.ca/metabolites/HMDB00674
